# bacterial vaginosis

Organism: Homo sapiens
Source: Harmonizome dataset DISEASES Text-mining Gene-Disease Association Evidence Scores
Set type: disease
Association: gene-disease associations from automated text-mining of biomedical literature
Measurement: association by text-mining

A vaginitis that is characterized by a grayish vaginal discharge usually of foul odor and the presence of Gardnerella vaginalis. (Human Disease Ontology, DOID_3385)

Genes (85):
- FN1 (fibronectin 1)
- EZR (ezrin)
- SLPI (secretory leukocyte peptidase inhibitor)
- IL1B (interleukin 1 beta)
- PEPD (peptidase D)
- LAP3 (leucine aminopeptidase 3)
- SERPINH1 (serpin family H member 1)
- CXCL8 (C-X-C motif chemokine ligand 8)
- DEFB104A (defensin beta 104A)
- IL1A (interleukin 1 alpha)
- IL6 (interleukin 6)
- CD4 (CD4 molecule)
- DEFA5 (defensin alpha 5)
- SPTB (spectrin beta, erythrocytic)
- TNF (tumor necrosis factor)
- TLR2 (toll like receptor 2)
- EXTL3 (exostosin like glycosyltransferase 3)
- PARK7 (Parkinsonism associated deglycase)
- DEFB4A (defensin beta 4A)
- TLR4 (toll like receptor 4)
- URI1 (URI1 prefoldin like chaperone)
- PRF1 (perforin 1)
- TLR6 (toll like receptor 6)
- FRRS1L (ferric chelate reductase 1 like)
- HSPD1 (heat shock protein family D (Hsp60) member 1)
- GLB1 (galactosidase beta 1)
- OR6B2 (olfactory receptor family 6 subfamily B member 2)
- TLR1 (toll like receptor 1)
- WNT10A (Wnt family member 10A)
- CD79A (CD79a molecule)
- PRKACB (protein kinase cAMP-activated catalytic subunit beta)
- DEFB104B (defensin beta 104B)
- DEFB103A (defensin beta 103A)
- IL1RN (interleukin 1 receptor antagonist)
- DEFB103B (defensin beta 103B)
- LTF (lactotransferrin)
- AHR (aryl hydrocarbon receptor)
- HSPB7 (heat shock protein family B (small) member 7)
- CRHBP (corticotropin releasing hormone binding protein)
- TNFRSF14 (TNF receptor superfamily member 14)
- SIGIRR (single Ig and TIR domain containing)
- CAT (catalase)
- NRIP1 (nuclear receptor interacting protein 1)
- ATAD2 (ATPase family AAA domain containing 2)
- IL10 (interleukin 10)
- DDX53 (DEAD-box helicase 53)
- LY96 (lymphocyte antigen 96)
- OR10T2 (olfactory receptor family 10 subfamily T member 2)
- CD59 (CD59 molecule (CD59 blood group))
- MMP8 (matrix metallopeptidase 8)
- TRIM37 (tripartite motif containing 37)
- CRH (corticotropin releasing hormone)
- LARS1 (leucyl-tRNA synthetase 1)
- CXCL10 (C-X-C motif chemokine ligand 10)
- ATAD3A (ATPase family AAA domain containing 3A)
- TIRAP (TIR domain containing adaptor protein)
- IL1R2 (interleukin 1 receptor type 2)
- HEXD (hexosaminidase D)
- FPGS (folylpolyglutamate synthase)
- CRP (C-reactive protein)
- KLK15 (kallikrein related peptidase 15)
- NAGLU (N-acetyl-alpha-glucosaminidase)
- PLA2G1B (phospholipase A2 group IB)
- OR10R2 (olfactory receptor family 10 subfamily R member 2)
- MPO (myeloperoxidase)
- CAMP (cathelicidin antimicrobial peptide)
- CD83 (CD83 molecule)
- GAB2 (GRB2 associated binding protein 2)
- CCR5 (C-C motif chemokine receptor 5)
- OR10K1 (olfactory receptor family 10 subfamily K member 1)
- RER1 (retention in endoplasmic reticulum sorting receptor 1)
- LBP (lipopolysaccharide binding protein)
- IGFBP1 (insulin like growth factor binding protein 1)
- OXTR (oxytocin receptor)
- MRPS7 (mitochondrial ribosomal protein S7)
- HSPA4 (heat shock protein family A (Hsp70) member 4)
- FOXA1 (forkhead box A1)
- LORICRIN (loricrin cornified envelope precursor protein)
- CD69 (CD69 molecule)
- MYD88 (MYD88 innate immune signal transduction adaptor)
- JPT1 (Jupiter microtubule associated homolog 1)
- NDUFS3 (NADH:ubiquinone oxidoreductase core subunit S3)
- TCHH (trichohyalin)
- BCKDHA (branched chain keto acid dehydrogenase E1 subunit alpha)
- LCK (LCK proto-oncogene, Src family tyrosine kinase)
